Compound: PD172181
Species: Homo sapiens
Database: Probes & Drugs

Targets (4):
- BRD3 (bromodomain containing 3): cellular pActivity 6.7
- VHL (von Hippel-Lindau tumor suppressor): biochemical pActivity 8.52
- BRD4 (bromodomain containing 4): biochemical pActivity 8.52
- BRD2 (bromodomain containing 2): cellular pActivity 6.6
